# PMC8039208 F4

Organism: Homo sapiens
Source: Enrichr library PFOCR Pathways 2023
Set type: genes read from a pathway figure of a published paper
Resource: https://pfocr.wikipathways.org/

Genes (14):
- FLOT2 (flotillin 2)
- GPI (glucose-6-phosphate isomerase)
- MYC (MYC proto-oncogene, bHLH transcription factor)
- GAPDH-PS15
- AKT1 (AKT serine/threonine kinase 1)
- PIGQ (phosphatidylinositol glycan anchor biosynthesis class Q)
- ENO1 (enolase 1)
- ENO1B
- GAPDH (glyceraldehyde-3-phosphate dehydrogenase)
- HK2 (hexokinase 2)
- HIF1A (hypoxia inducible factor 1 subunit alpha)
- LDHA (lactate dehydrogenase A)
- PGK1 (phosphoglycerate kinase 1)
- STAT3 (signal transducer and activator of transcription 3)

Study: PMC8039208
